myofibrillar myopathy 7
Xenopus tropicalis, Alliance of Genome Resources disease annotations

A myofibrillar myopathy that has material basis in homozygous mutation in the KY gene on chromosome 3q22.

Identifier: DOID:0080098
Synonyms: KY-RELATED CONDITION; MFM7
Parent terms: is a autosomal recessive disease; is a myofibrillar myopathy; is a Muscle Hypertonia
Evidence codes: IEA electronic annotation

Associated genes (3):
- LOC101730218 (kyphoscoliosis peptidase): implicated via orthology, IEA based on KY (Hsa)
- LOC101730654 (kyphoscoliosis peptidase): implicated via orthology, IEA based on KY (Hsa)
- XXX: implicated via orthology, IEA based on KY (Hsa)
